Disease: pneumocystosis
Species: Danio rerio
Database: Alliance of Genome Resources disease annotations
Description: An opportunistic mycosis that is located in lungs, but can also occur in eyes, ears, skin, thyroid, pituitary, palate, parathyroid, esophagus, pleura, heart, liver, spleen, small intestine, adrenals, kidneys, bone marrow, and lymph nodes, has material basis in Pneumocystis jirovecii that effects interstitial and alveolar tissues and has symptom nonproductive cough, has symptom shortness of breath, and has symptom fever.
Identifier: DOID:11339
Synonyms: Pneumocystis carinii Pneumonia; Pneumocystis jirovecii pneumonia; Pneumocystis pneumonia; Pneumocystis Pneumonias; Pneumocystoses; Pneumocystosis pneumonia
Parent terms: is a opportunistic mycosis; is a pneumonia; is a Fungal Lung Diseases; is a Pneumocystis Infections
Evidence codes: IEA electronic annotation

Associated genes (14):
- azin1a (antizyme inhibitor 1a): marker via orthology, IEA based on Azin1 (Rno)
- azin1b (antizyme inhibitor 1b): marker via orthology, IEA based on Azin1 (Rno)
- c3a.1 (complement C3a, tandem duplicate 1): marker via orthology, IEA based on C3 (Rno)
- c3a.2 (complement C3a, tandem duplicate 2): marker via orthology, IEA based on C3 (Rno)
- c3a.4 (complement C3a, tandem duplicate 4): marker via orthology, IEA based on C3 (Rno)
- ccl38.1 (chemokine (C-C motif) ligand 38, duplicate 1): marker via orthology, IEA based on CCL2 (Hsa)
- ccl38.6 (chemokine (C-C motif) ligand 38, duplicate 6): marker via orthology, IEA based on CCL2 (Hsa)
- mhc2d8.45b1 (major histocompatibility complex class II d8.45b1): marker via orthology, IEA based on RT1-Bb (Rno)
- mhc2dab (major histocompatibility complex class II DAB gene): marker via orthology, IEA based on RT1-Bb (Rno)
- mhc2dbb (major histocompatibility complex class II DBB gene): marker via orthology, IEA based on RT1-Bb (Rno)
- mhc2dcb (major histocompatibility complex class II DCB gene): marker via orthology, IEA based on RT1-Bb (Rno)
- mhc2dgb (major histocompatibility complex class II DGB gene): marker via orthology, IEA based on RT1-Bb (Rno)
- nos2a (nitric oxide synthase 2a, inducible): marker via orthology, IEA based on Nos2 (Rno)
- nos2b (nitric oxide synthase 2b, inducible): marker via orthology, IEA based on Nos2 (Rno)
